regulation of protein sumoylation
Homo sapiens, Harmonizome dataset GO Biological Process Annotations 2023

Any process that modulates the frequency, rate or extent of the addition of SUMO groups to a protein. (Gene Ontology, GO_0033233)

Link: http://amigo.geneontology.org/amigo/term/GO_0033233
Set type: biological process
Association: gene-biological process associations from curated gene annotations
Measurement: association by literature curation

Genes (18):
- CAPN3 (calpain 3)
- CTNNB1 (catenin beta 1)
- EGR1 (early growth response 1)
- FSCB (fibrous sheath CABYR binding protein)
- GNL3 (G protein nucleolar 3)
- GNL3L (G protein nucleolar 3 like)
- HDAC4 (histone deacetylase 4)
- MAGEA2 (MAGE family member A2)
- MUL1 (mitochondrial E3 ubiquitin protein ligase 1)
- PARK7 (Parkinsonism associated deglycase)
- PIAS1 (protein inhibitor of activated STAT 1)
- PIAS3 (protein inhibitor of activated STAT 3)
- PIAS4 (protein inhibitor of activated STAT 4)
- RASD2 (RASD family member 2)
- RWDD3 (RWD domain containing 3)
- SAE1 (SUMO1 activating enzyme subunit 1)
- UBA2 (ubiquitin like modifier activating enzyme 2)
- ZMIZ1 (zinc finger MIZ-type containing 1)
